# VAX1 (ventral anterior homeobox 1)

Organism: Homo sapiens
Source: ChEA3 tissue library, circulatory
Content: genes co-expressed with the factor in samples of this tissue

Co-expressed genes (300):
SCGB2A2 PAK5 SLC25A51P3 ARL6IP1P1 BUB1B-PAK6 SETP16 SUMO1P2 RP11-40G16.1 CRB2 CTD-2325K12.1 ZNF726 CTD-2060C23.1 RPL21P121 FOXI2 SETP9 USP12PX RP11-613F7.1 KHDRBS2 RP11-428P16.3 NPM1P11 CBX1P1 CDC42P4 AL590762.6 NUTF2P2 CTD-2515H24.1
RPL31P58 AC136616.1 RP11-255B23.1 OSTCP1 RBMY2FP RP11-244N20.7 CTC-512J14.7 BMS1P9 SEC14L3 GPX1P2 RP11-290L1.4 GPR61 CDC42P3 AC009065.1 FSCN1P1 RP11-8J23.1 MTND6P3 BMS1P13 ZNF962P RAB39A CLEC4C APOF CYP4F62P AL356289.1 AC018463.4
RPL7P20 SETP4 RP11-244J10.1 AGBL2 RP11-324H7.1 PAICSP1 RP11-43P5.1 GLRA1 RAB6D DPPA2 PPP1R27 RPSAP26 KNG1 PP2D1 RP5-961K14.2 TMEM150B RPS11P6 RPL21P127 CTD-2290C23.2 GCNT7 C20orf144 RP11-849F2.10 FAM9B AC016582.2 ACTG1P21
ACTBP11 CTD-3105H18.14 RP11-292B8.2 TERB2 AC083899.1 BMS1P11 NBEAP1 HNRNPKP3 RLIMP2 CDC27P1 ACTBP9 TM4SF20 ACTBP7 TCAM1P MTND4P30 ACTBP8 RP11-428G5.7 SLC10A1 RP11-730G20.2 C19orf67 AC004692.5 ARL5C ZNF90P3 RP11-12M9.4 CPHL1P
FAM110B RP11-350G24.2 CCNI2 ADARB2 USP29 CDK7P1 AC138517.6 AC069542.1 AC002310.17 SIGLEC14 RP11-365F18.3 OR1AB1P RP11-15H20.8 PRLHR RP11-680E19.1 ZFP2 PCSK2 GOLGA6L6 ESRRB EIF5AL1 LANCL3 FERP1 NCR1 AC069282.6 RUNDC3B
TAFA2 TUNAR RPS12P26 FAR2P1 CTD-2192J16.17 RP11-462B18.1 LRRD1 OR7E162P GSTZ1 LRTM3 BOLA2P2 MTCO1P53 MTND1P10 OTUD6A IL12B RP11-451G4.2 KCNIP4 STX1B CTD-2583A14.10 CEPT1 RNF222 POTEI HSPB9 GALNT9 RP1-190J20.2
SLC24A2 RP11-266I3.1 TTC39C ACTBP2 AGBL3 AC025335.1 THAP10 CHST9 SHC1P2 LRTM1 DCAKD ADH6 RP11-889L3.1 DLK2 NANOGP1 RAP2B FFAR4 HOATZ PPM1N TTLL2 NPAP1P2 LRRC19 ERICH3 TNFRSF13C MTFMT
RAG1 ANKRD36BP1 HNF4A ITPRIPL1 CFAP107 NKX3-1 AJAP1 WDR36 ZNF333 RPS13P2 GRIN2A LGSN AC008132.13 RPS3AP46 CYP8B1 METTL21EP LGI1 CTC-543D15.1 ASXL3 RP11-24B13.2 PDGFA RP11-354K4.1 PRSS8 LYPD5 SWSAP1
COA6 AC006509.7 RP11-358L22.2 IQCK CTB-134H23.3 MSANTD1 PPP2R2C ZNF285 ARF6 FGD5P1 ZNF99 DCD FAM124A TUBAP2 BICDL2 SLC60A2P1 PNPO PHF7 KLHL35 GAL PEX11A TBXA2R ARID3A GLB1L2 UBTFL9
IGHVII-20-3 CNDP1 DNAJB7 SMPD3 RP1-34L19.1 RP11-209M4.1 PGBD5 GP2 ABC13-47656900H15.1 PIM2 BCL11A CDH17 GPR157 TFR2 RPL7P32 PGCKA1 ZDHHC8BP MOCS3 NOG UNGP1 CA13 GBP1P1 PRRT2 RPL23AP87 TPTE2P6
CCDC158 RAD17P2 BTN3A2 CAPN12 MYO15A SLC35F1 NUFIP1P1 CNOT9 CCT6B SULT1A1 LYSMD1 MEI4 TSPAN19 ADGRD2 NHSL1 SPC24 CTD-2369P2.10 ARHGAP42P4 AC002429.5 ODAPH CTD-2369P2.12 GABBR2 NCMAP APOOL C8orf44
CFAP206 MAGIX EEF1A1P31 RPS6KA6 RP13-93L13.2 ANKS1B NUDT19 CELF5 SIPA1L3 ARHGEF26 PLD5 PDZD7 CFAP157 SHISA2 SLC25A48 TDRD12 IZUMO1 MIXL1 PCDHA5 EEF1AKMT3 HERPUD2 DDX52 GPR37L1 MLLT3 KB-1980E6.2
